Phenotype: normal cyclin B1-CDK1 complex level
Species: Schizosaccharomyces pombe
Database: PomBase single-locus phenotype annotations
Description: A physical cellular phenotype observed in the vegetative growth phase of the life cycle in which cells contain a normal (i.e. indistinguishable from wild type) number of protein complexes consisting of cyclin B1 and cyclin-dependent kinase 1 (CDK1).
Identifier: FYPO:0006286
Synonyms: cyclin B1-CDK1 complexes present at normal level; normal cyclin B1-CDK1 complex level during vegetative growth
Parent terms: is a normal level of macromolecular complex

Genes whose perturbation gives this phenotype (2):
- cdc20 (DNA polymerase epsilon catalytic subunit Cdc20): cdc20-M10 (unknown, Not assayed or wild type, Western blot assay) PMID:7796804
- cdc22 (ribonucleoside reductase large subunit Cdc22): cdc22-M45 (unknown, Not assayed or wild type, Western blot assay) PMID:7796804
